# ZNF572 (zinc finger protein 572)

Organism: Homo sapiens
Source: ChEA3 tissue library, brain
Content: genes co-expressed with the factor in samples of this tissue

Co-expressed genes (300):
GPHB5 CFAP141 SRIP3 WFDC10A AL133247.3 ABC12-47964100C23.1 RP11-95I19.1 STK32A RPL7L1P12 TICAM2 RP11-696L21.2 RP11-308N19.5 XBP1P1 RP11-511H9.3 AC067940.1 RP11-420B22.2 KRT12 AHCYP2 RP11-325E5.4 RP11-707G14.8 RP11-34H11.3 OR8U1 PRADC1P1 RP11-409K20.7 AC092159.1
RP11-72B4.2 PDZRN4 ATP6V1G1P4 WT1 IL12RB2 RP4-633I8.3 CARF AC004076.9 RP11-12A20.10 BNIP3P26 MED28P8 ELMOD2 CFAP61 RP11-1166P10.6 RP11-673D15.9 RPL35P6 AC073135.2 TEX56P UNGP3 RP11-690I21.3 RP11-694I15.7 RP11-50I19.1 ISCA2P1 RPL23AP23 CMTR2
VN1R1 HNRNPA3P9 AC104304.4 MTND5P9 CTD-2195M15.1 LARP4P RP4-635A23.4 RPL30P13 BP-2171C21.2 RP5-916O11.3 RP11-532F6.2 TMF1P1 DAZL PIH1D2 CYP2R1 RP11-730B22.1 BANF1P1 RP11-392C20.1 ZNF260 MIX23P5 IL33 N4BP2 AC007919.19 RPL21P54 STXBP3
ZNF492 OR52H2P CTC-441N14.4 BNIP2 TSPAN19 HMGB3P22 RP11-481N16.1 ITGB8 TIMD4 CTD-2313N18.7 DPY19L1P2 THBS3 EEF1DP2 IGLV5-52 SRGAP2B AC068287.1 FAUP2 MTCO1P56 RP3-509L4.3 MTND4LP19 AC016561.1 MTATP6P25 FAM32BP SOX6 SETP3
GJA6P CDC73 CIBAR2 PTPRZ1 RP11-793H13.12 ZFP69 RP11-62C3.8 RP11-485M7.1 FAN1 RP11-339B21.8 NANOS2 RP11-347C18.4 CBX3P3 AC097533.1 PRELID1P4 GAD1 SEMA3A UGT2B26P INTS2 C5 RNFT1P3 RP11-368J21.3 ADAMTS3 ZNF12 ZNF596
BOLA2P3 FNDC8 RBM43 VEZT MRPS31P5 ALDH9A1 MTCO2P27 PI4KB GALK2 RP11-573M3.3 DLX5 RP11-460G11.2 SEPTIN14P21 TUBB8P3 OR2B4P ABCC9 RUNX1 RPL7L1P8 ROBO2 WI2-89927D4.1 DNAJC10 PON2 CNOT1 ZNF275 TAS2R18P
KLHDC8A CATSPER1 SPATA13 SLC12A2 DDX3X AC019206.1 RNF138P1 ABCD3 CTBP2P8 PRSS48 RP11-382B18.5 C9orf72 CAND1 RAD51D ZNF800 SNX24 FCF1P5 CD58 SUMO2P14 CEP128 CLEC12A ZNF229 ZNF484 TRAPPC11 RP11-11M20.2
RPS12P20 AP5M1 PPIP5K2 SRGAP2C RAB11FIP1P1 INSM2 TFRC PRH2 RP11-777F6.3 SLC35F1 INSL4 RP11-361M4.1 PGAP2 GOLGA8VP B3GALNT1 TAGAP NEK1 RPS4XP14 ERO1A RP11-305E17.4 UBA5 KRT8P41 SLC71A1 ANKMY1 WDFY2
RP11-576C12.1 SPATA46 UBE3A SLC26A7 RFTN2 TMEM41B SOS2 RP11-163G10.4 SEPTIN11 ATM RNF180 GPR180 RBM39 TRAF3IP2 REEP3 RPL36P18 IDO1 LDHAP4 ZNF235 CDK17 EDA2R C19orf18 ARHGAP5 WDR26 NBN
HIF1A SULT1C5P FABP7 LRRC3B FAR1 INSL6 WDR17 FEM1C SPAG9 DDX5 KAT2B FCF1P1 KLHL7 DIRAS3 RP11-113D6.10 RELCH FAM171B ACAD8 SYNE2 ASAP2 MIER1 RGS13 TXNDC16 RP11-1053O12.1 PCDHB18P
IGDCC4 C6orf62 MTSS1 PLA2G2F NBPF12 ZNF404 CCT6A3P RHOJ HROB STON2 EFCAB7 ZC3H11A RP11-206L10.8 ELOVL2 SLC35A5 MTND2P40 RP11-851M3.1 PIAS1 RP11-589M4.2 RP11-330C7.3 MELK SMIM10 RAB5A CR392000.1 GLB1
GPR82 ERMP1 SNTG1 ZNF426 CNR1 RP11-571E6.4 TAS2R64P SEC22B TDO2 HTN3 TOX DMTF1 CCDC93 BBOX1 VPS13C AASDH FAM238A ARF6 SCHIP1 RP11-488L18.4 FAM111A LBHD1 ASB4 RPL36AP40 FXNP2
